binding of sperm to zona pellucida
Xenopus tropicalis, Gene Ontology annotations

The process in which the sperm binds to the zona pellucida glycoprotein layer of the egg. The process begins with the attachment of the sperm plasma membrane to the zona pellucida and includes attachment of the acrosome inner membrane to the zona pellucida after the acrosomal reaction takes place.

Identifier: GO:0007339
Parent terms: is a sperm-egg recognition
Aspect: biological process
Evidence codes: IBA biological aspect of ancestor; IEA electronic annotation

Genes annotated directly (1):
- zpbp2 (zona pellucida binding protein 2): acts upstream of or within, IEA

Genes annotated directly: involved in, IBA (6):
- LOC100494768 (zona pellucida sperm-binding protein 4)
- zp2 (zona pellucida glycoprotein 2)
- zp4 (zona pellucida glycoprotein 4)
- zp3 (provisional ortholog of zona pellucida glycoprotein 3)
- zp4.2 (zona pellucida glycoprotein 4, gene 2)
- zp3.2 (zona pellucida glycoprotein 3 gene 2)
